microRNA set: negative regulation of B cell differentiation (GO:0045578)
Species: Mus musculus
Database: miEAA, GO Annotations indirect mature

microRNAs (21):
mmu-miR-181a-5p mmu-miR-206-3p mmu-miR-3076-5p mmu-miR-335-3p mmu-miR-340-5p mmu-miR-344d-3p mmu-miR-344e-3p mmu-miR-362-5p mmu-miR-410-3p mmu-miR-466d-5p mmu-miR-466f-3p mmu-miR-466i-5p mmu-miR-466k mmu-miR-466l-3p mmu-miR-466l-5p mmu-miR-467f mmu-miR-493-3p mmu-miR-669b-5p mmu-miR-669f-3p mmu-miR-7b-5p mmu-miR-9-5p
